# RNA 2'-phosphatase activity

Organism: Homo sapiens
Source: Gene Ontology annotations
Aspect: molecular function
Evidence codes: IDA direct assay; IEA electronic annotation

Catalysis of the reaction: H2O + a 3'-end 2'-phospho-ribonucleotide-RNA = a 3'-end ribonucleotide-RNA + phosphate.

Genes annotated directly (1):
- ANGEL2 (angel homolog 2): enables, IDA PMID:36180430; IEA

Identifier: GO:0160273
Synonyms: Ribonucleic acid 2'-phosphatase activity; RNA 2'-Pase activity
Parent terms: is a phosphatase activity; is a catalytic activity, acting on RNA
